# regulation of low-density lipoprotein particle clearance

Organism: Canis lupus familiaris
Source: Gene Ontology annotations
Aspect: biological process
Evidence codes: IEA electronic annotation

Any process that modulates the rate, frequency or extent of low-density lipoprotein particle clearance. Low-density lipoprotein particle clearance is the process in which a low-density lipoprotein particle is removed from the blood via receptor-mediated endocytosis and its constituent parts degraded.

Genes annotated directly (1):
- NR1H4 (nuclear receptor subfamily 1 group H member 4): involved in, IEA

Further genes annotated to more specific terms (4):
- APOC3 (apolipoprotein C3)
- IL19 (interleukin 19)
- LDLRAP1 (low density lipoprotein receptor adaptor protein 1)
- MYLIP (myosin regulatory light chain interacting protein)

Identifier: GO:0010988
Parent terms: is a regulation of lipoprotein particle clearance
Regulates: regulates low-density lipoprotein particle clearance
Child terms with annotated genes: negative regulation of low-density lipoprotein particle clearance (3); positive regulation of low-density lipoprotein particle clearance (1)
